Organism: Mus musculus
Source: miEAA, miRPathDB GO Biological process mature

microRNAs (7):
mmu-miR-206-3p mmu-miR-7085-3p mmu-miR-100-3p mmu-miR-203-3p mmu-miR-222-3p mmu-miR-186-5p mmu-miR-1a-3p

microRNA set: regulation of mRNA processing
